Set: jejunal neoplasm
Species: Homo sapiens
Database: Harmonizome dataset DISEASES Text-mining Gene-Disease Association Evidence Scores
Set type: disease
Association: gene-disease associations from automated text-mining of biomedical literature
Measurement: association by text-mining

Genes (13):
GAN, MUC6, CALD1, CLDN1, CLDN7, KIT, ENO2, MUC2, MUC5B, KRT20, CD34, MUC1, KRT7
